Organism: Homo sapiens
Source: ChEA3 tissue library, brain
Content: genes co-expressed with the factor in samples of this tissue

Co-expressed genes (300):
GCFC2, SEC63, RPA2, BLMH, MARCHF6, ABCC11, RP11-492I2.1, ZNF217, SH3RF1, DNAJC3, ITGA6, RP11-77K12.5, ZBTB34, PBRM1, RCBTB2, CCDC180, FOXRED2, CPSF2, OSGEPL1, ANP32E, ZNF608, PAFAH1B2, TBC1D24, WDR93, GSTT4,
KCNE3, KLHL2, ELOBP2, OR11A1, OR1L6, FRG1JP, EXOSC8, RP13-130D24.1, AL513523.1, AL513523.2, TMEM154, ST6GALNAC1, CD209, ZNF850, BRCA2, PER2, CD8B, CYP1A2, PDE6A, C1orf174, ANXA13, SH2D3A, CCT6B, G6PC1, HSPD1P2,
CD6, GP5, ZNF835, AK7, WTAP, SFTPB, SNRPE, ORC1, IFNGR2, WEE1, ZNF729, HAMP, ZBTB8B, GLI3, KCNK6, GSDMA, TAF1L, QRICH2, CTC-412M14.5, CCDC150, PKD1L2, TMPRSS11B, UGT1A1, UGT2A1, LDHC,
HDAC2, BCL11B, BARD1, LETMD1, GSG1, IL18, AC021876.4, CIMIP5, SMC4, NUGGC, RPL17P43, ESCO2, NIBAN3, EYA3, RPL9P32, MARCKSL1P2, APELA, NARF, C6orf141, IYD, THAP12P9, LDHAL6CP, FOXE1, ZNF383, FCRL2,
IGHVII-28-2, PCDHA9, RP11-484L7.2, FER1L5, ORC6, RP5-1000K24.2, ZNF665, TFR2, FAM161A, MARVELD2, RP4-682E18.1, RP11-286N22.8, PTGIR, GALNTL5, NEURL3, TRA2A, RP1-34L19.1, YAE1, NANOG, RP1-296G17.3, MTO1, AP003068.18, ARID2, TLCD2, AICDA,
TBC1D3I, ADH4, HMGB1P8, FRG1HP, IKZF3, PGBD4, RP11-134K1.2, RSPH14, UBE2T, ANAPC10, ZNF554, NUDT19, PTTG1, PSPN, MLKL, AL354828.1, THRAP3, MSH2, RPS3AP33, MOGAT3, RPL31P61, ARHGEF19, SLC19A3, PAN3, KIAA1210,
SIGLEC11, MMS22L, TLK1, TRIM38, FBXO48, ORC3, GOLGA2P6, C4orf36, ANKS4B, RPL12P4, FANCD2, NCMAP, TOGARAM2, PRAP1, TCF23, NHEJ1, CDV3, MCOLN3, HCAR1, RP11-307A17.2, C2orf68, OR4D10, ZNF738, CCL28, DTL,
PTPN7, TRAF3IP2, RAB33B, API5, OR5AK1P, DYNLT1, PGGT1B, TMEM236, GLYATL1, MTPAP, ZNF286A, RAF1, ACSM2B, FAM221A, SLC5A1, NECTIN4, ARHGEF39, NOS2P3, ZNF891, RP11-193E15.4, TNFRSF9, TBC1D21, SKIDA1, TMEM33, SAG,
OR7D2, RP11-229P13.2, RDH16, SCIN, FFAR2, TRABD2A, ILF2, EIF4E, HMGN2, TSLIG3C, SERPINA10, TOR1AIP2, NEUROD6, AL138479.3, CARD6, KLRD1, UTP11, EEF1A1P6, TRIM73, XPNPEP3, RAD50, CNOT9, TOB1, FCAR, LECT2,
C5AR2, C6orf132, ZC3H12D, MAPK1IP1L, CEP162, TCTN3, PTBP2, PRND, MTHFD2P1, SLC25A45, HELLS, TSBP1, CKS2, CRX, DSG3, CTCFL, LSM12, RP11-153M7.3, FAAP24, SRSF3, CA5A, EFCAB3, SPN, YWHAQP5, ACP7,
MDM4, RPL9P3, ZNF121, SLC35A3, NLRP12, KLHL33, SOX4, NUP107, AC013267.1, TRIM72, LRRC74B, GGT6, ZNF587, AFG2A, PTK6, XRCC5, ZNF22, RP11-10O17.1, ULBP1, ALPK1, EMX2, ZNF430, DNASE1L3, TBC1D32, RAI14,
KCNJ14, PARD6B, RHOXF2, CHD7, MIXL1, CHST5, ENOSF1, USHBP1, DCDC1, ZNF101, RANBP17, SINHCAF, PKD1P6, SSU72, SMIM8, KIN, CA5B, CEP95, ANKRD62, CPM, HERC2P8, TNIP3, LGSN, AKR1B15, ETFBKMT

Transcription factor: ZNF766 (zinc finger protein 766)
